Gene set: OCIMY5 (part 2 of 2)
Species: Homo sapiens
Database: Harmonizome dataset CCLE Cell Line Gene CNV Profiles
Description: cell line derived from haematopoietic and lymphoid tissue (Cancer Cell Line Encyclopedia)
Set type: cell line
Association: gene-cell line associations by copy number variation of gene across cell lines
Measurement: copy number variation by microarray

Low copy number, continued:
TACSTD2 LINC01102 PANTR1 LINC01114 POU3F3 TRIQK PLPP3 CYTH1 SRI STEAP4 TEX47 OGFOD3 CHMP4C SNTB1 RGPD4 CDC14C ANGPT1 ANKRD30BL IL1A IL1B CKAP2L MIR2053 IL37 SLC20A1 FLJ42351
CHCHD5 POLR1B TTL CBX3 NFE2L3 HNRNPA2B1 SBSPON RGPD3 ST6GAL2 L1TD1 TGFBRAP1 GPR45 TSLIG2 MRPS9 FHL2 REXO1L1P LINC01298 IL38 MAL2 TSN TFCP2L1 TMEM61 MIR4426 CFAP221 TMEM177
PTPN4 TMEM185B MRPS28 TMEM37 DBI DPY19L4 LOC100288748 ESRP1 MIR3150B MIR3150A ZP4 BAALC CTHRC1 SLC25A40 DBF4 MSC LOC100507634 MIR4422 PTDSS1 SDC2 ZC3H8 ZC3H6 RGPD8 RGPD4-DT MERTK
TMEM87B ANAPC1 C8B TNFRSF11B MYSM1 ZFHX4 SNX10 CNGB3 CIBAR1-DT ZNRF2 DKFZP586I1420 MIR550A1 MIR550B1 GGCT CRHR2 GARS1 LOC401320 TPD52 INMT AQP1 TRIL HOXA10 HOXA7 HOXA6 HOXA5
HOXA4 HOXA3 HOXA2 HOXA1 HOXA9 HOTAIRM1 SKAP2 HOXA10-HOXA9 HOXA-AS3 MIR196B HOXA10-AS LINC02860 PRR15 EN1 ZNF704 NIFK RNU4ATAC LOC100499194 ACTR3 FOXD4L1 MIR4782 PAX8 PAX8-AS1 IL36A IL36B
IL36G CRISPLD1 FOXK2 RPS2P32 MALSU1 MIR148A C1QL2 KIAA0087 VAV2 UXS1 GPNMB SNORD93 TOMM7 IL6 NUP42 DLEU2L FAM151A TRPA1 LOC392232 LOC100506178 ALG6 FOXD3 PLGLA USP1 PCLAF
LINC01106 LOC285000 SLC5A7 HOOK1 C1orf87 LOC100130331 JPH1 CDH17 BSND FKBP14 MTURN INHBB LINC01101 LINC00469 MIR550A3 C2orf76 EPB41L5 OCIAD2 CPQ ZNF652 TTC4 JUN TRAM1 FYB2 BAIAP2
ORC1 PRPF38A CC2D1B BTF3L4 KTI12 ZFYVE9 TUT4 GPX7 SHISAL2A COA7 FN3K FN3KRP ECHDC2 ZYG11A MIR548D1 MIR548AA1 IMP4 VMA22 NOD1 PTPN18 INMT-MINDY4 MINDY4 EIF3E LOC100506497 RAD54B
LOC100132891 DDX18 DPP10-AS1 INSIG2 ITGB3BP CCDC93 RAB40B LINC01191 SLC35F5 NARF PSD4 RABL2A CLK2P1 CCDC126 FAM221A NEUROD6 RPE65 DEPDC1 SMPD4 HYCC1 MIR4794 MIR4267 LINC00534 ANGPTL3 ATG4C
PRDM14 DCUN1D4 MYH16 SPATA18 SGCB LRRC66 ANKRD13C-DT CTH JUN-DT RALB WIPF3 PLEKHA8 MIR1262 DPY19L2P3 ZNRF2P2 LOC389033 FZD6 SCTR MROH7 STAU2 USP24 CCDC138 SULT1C2 SH3RF3-AS1 MIR4265
MIR4266 IFI44 MROH7-TTC4 ABCB1 DPYS AFF3 SRD5A3-AS1 SRD5A3 TXNDC12 MIR761 RAB3B FBLN7 C8A GHRHR RSPO2 GNRHR UBA6-DT UBA6 MAGOH CZIB CPT2 GDF6 AMMECR1L SFT2D3 SAP130
POLR2D LIMS2 GPR17 MYO7B IWS1 PROC MIR4783 OCM LOC286190 LACTB2 CYBC1 HEXD ZNF750 LOC401010 MIR1973 TUBA3D SRSF11 FAR2P2 ANKRD13C LINC01120 LINC03124 RAB6D GPR148 POTEE CCDC74A
LOC440910 NPVF CSNK1G1 CYCS EFCAB7 IGF2BP3 CLASP1 IFI44L GSDME LOC441204 ZNG1B DMRTB1 SLC25A3P1 WDR45B DIO1 YIPF1 IFT25 TMEM59 CYB5R5 MRPL37 MIR4781 LDLRAD1 TCEANC2 TRA2A STK31
PALS2 SOWAHC SEPTIN10 LRRC42 ZRANB2-DT SERBP1 IL12RB2 MAP3K2 MIR3671 MIR101-1 SULF1 TRIP4 PGM1 FAM30A SEC14L1 OMA1 CYP27C1 TMEM165 POTEF RUNDC3B SCRN1 LHX8 RAB6C MTLN DNAJB4
GIPC2 TRAM1L1 PIGK GADD45A DIRAS3 RNF216-IT1 INSL5 MIR3117 IL23R GCC2 RANBP2 SULT1C3 SULT1C4 ASB17 TTC22 USP46 ACADM LNX1-AS1 SULT1C5P JAZF1-AS1 RNF11 STAP1 PDCL2 MIR5095 NMU
RASL11B DDX11L2 EVX1 HOXA13 HOXA11 HOXA11-AS HOTTIP LOC100507564 SLCO5A1 PODN ZYG11B ZDHHC4 INTS15 ZNF853 ARPC1A SP4 WDR33 UGGT1 ERCC3 HS6ST1 MMP16 MGAT5B AMER3 FAM168B PLEKHB2
PIN1P1 MZT2A UGT8 MIR577 MIR4784 LRRC40 EPHA5-AS1 ADCYAP1R1 ZFPM2 ARHGEF4 CREG2 SLC7A13 MIR186 ZRANB2 NDC1 NPY ELAVL4 TBCD ACTB FSCN1 MIR589 FBXL18 MARCO LOC100144595 ARL6IP6
KLHL7 KLHL7-DT MALL TAX1BP1 SNORD45A SNORD45C DOCK7 DYNLT5 PTPN11 LINC00466 FUBP1 KYNU CWH43 NEXN GRID2IP FAM220A RAC1 KDELR2 PMS2CL OCIAD1 CLOCK ZZZ3 YY1P2 RAB6C-AS1 GNG5
RPF1 UOX AIMP2 USP42 TMEM196 LOC100507334 POLR1F MIR3146 GNG12 HSD52 DNAI4 C1orf141 OSBPL3 ERVMER34-1 LINC01618 CPVL MSH4 RUNX1T1 RPL21P44 TTC39A TTC7A OSBPL9 MIR4449 RNU6-35P SNORA26
DANCR STK3 FAM138B C1GALT1 RNF216 FBXO11 SDK2 NCOA2 RPTOR MIR3679 CCDC57 MAP3K19 ACMSD CCNT2 CCNT2-AS1 FERD3L TWIST1 CDRT15P3 BUB1 USP33 METTL14 CEP170P1 MYOZ2 ARLN FABP2
WIPI2 TMPRSS11D RPL23P8 ZRANB2-AS1 EIF2AK1 LRP8 RNF216P1 RBAKDN RBAK RBAK-RBAKDN CDCP2 NXPH2 GYPC MIR4773-2 MIR4773-1 NMI TNFAIP6 ARL5A RBM43 RIF1 RPRM STAM2 RABGGTB SNORD45B MIR4423
AK4 RPA3 ZNF12 FLJ31662 CNN3 ABCD3 SLC35D1 SSX2IP SAMD13 DNASE2B MCOLN3 C1orf146 BTBD8 FAHD2B EPHX4 OR1D5 LNX1-AS2 CEP135 MIER1 SGIP1 PARS2 PCSK9 FIP1L1 RNU5D-1 RNU5E-1
CRACD ERICH3 CHIC2 SLC29A4 NRDC CENPC HIBADH PMS2 TECRL LOC100287010 FRYL DAGLB TTLL7 LIMS1 ZNHIT6 ODF2L CLCA1 OSTC GAR1 PDGFRA PRPS1L1 RAB3GAP1 YBEY DNAH17 DIP2A-IT1
ARHGAP29 SP8 ST6GALNAC5 NIFK-AS1 FPGT STEAP3 SSBP3 UBE2U LINC01364 LMO4 LOC100507600 LINC01140 RRH SPOPL LOC646626 BCL10 C1orf52 MIR4648 BRAT1 LFNG AMZ1 MIR760 GCLM RAVER2 IBSP
CYTH3 DMP1 NUDT9 RWDD3 F3 CXCR4 DARS1 TLCD4 LOC729970 SH3GLB1 LOC100131257 HSD17B11 SNHG8 NDST3 SNORA24 MCOLN2 FAM86DP LOC100129046 DNTTIP2 BMP4 MIR5580 HSP90B3P CDC7 LRRIQ3 PITX2
ADGRL4 ENPEP GFI1 GSTM5 GSTM3 EPS8L3 PARG PPAT AASDH PAICS NKX6-1 PTGFR ARL9 GSX2 NOA1 POLR2B FER1L6 SPINK2 EPS15 UBL4B ALX3 SLC38A7 WDFY3-AS2 WASH2P ETNPPL
CFI CCN1 ZNF326 GEMIN8P4 CLCA3P RPL34 SCP2 COXFA4 C21orf58 PCNT LRRC8C-DT LRRC8B LRRC8C USP53 C8orf34 MMADHC MIOS RADIL PAPOLB AP5Z1 MIR4656 OGDHL C10orf53 GOT2 LCT
MCM6 MIR128-1 MACC1-AS1 LRIT3 MACC1 SGMS2 CYP2U1 SYDE2 CHST12 TTYH3 CACHD1 LEF1-AS1 MEPE MIGA1 RPAP2 DSPP SPARCL1 KIF5C PTBP2 XKR9 NFIA GBP1P1 TNRC18 HNMT KLHL8
HSD17B13 GTF2B FNBP1L CTBS CNIH1 CGRRF1 GMFB CDKN3 ADAM22 GLCCI1 SLC6A17 EXOC1 RBM15 ADGRL2 KIAA0586 CLEC18C DACT1 TIMM9 TOMM20L PSMA3 NAA11 GK2 ATRNL1 CDS1 REST
KDR ACOT6 PER3P1 PNMA1 DNAL1 ACOT4 TMEM106B L3HYPDH GPR135 DHRS7 STRIP1 AHCYL1 FCF1 PROX2 AREL1 RPS6KL1 YLPM1 DLST SEC24B-AS1 SNORA50A SNORA46 FOS PGF LINC01220 NEK9
TMED10 JDP2 CSF1 ZNF410 ENTPD5 PTGR2 SH3RF3 MIR4709 NPC2 ISCA2 CLCA2 GBP7 NUMB SETD6 NDRG4 GINS3 PSEN1 LRRC7 ITGB8 ZC2HC1C EIF2B2 MLH3 ACYP1 RND3 MMD2
HOPX ADAM20 PRKACB AGR2 AGR3 RIOX1 DDX19B AHR ANKMY2 PRPF40A SELENOF S100B CCL22 UBXN4 SOSTDC1 ARL2BP GNA12 HADH MGC27382 GLMN FAM241A TIFA AP1AR EPC2 NQO1
NOB1 MIR1538 MIR1243 MIR138-2 SMIM43 ANXA5 PP12613 SLC35A3 MIR137 MIR2682 MIR5698 MIR5705 PAPOLA TRPS1 AK7 RBMXL1 PRSS12 PKN2 LPAR3 LINC01555 LINC00520 TBPL2 WDHD1 SOCS4 MAPK1IP1L
MIR4451 FBXO34 DLGAP5 DR1 TCF12 BBOF1 ALDH6A1 ARSJ LGALS3 LOC644145 KCNA3 PROK1 LAMTOR5 KCNA2 CYMP LNX1 SIX1 ARID4A ACTR10 PSME3IP1 RSPRY1 PAQR3 SIX6 BMP2K NUDT4B
LOC100131564 BARHL2 PRSS54 C14orf39 VWDE GPATCH2L CCDC175 JKAMP PLA2G12A CASP6 RAPGEF5 MAPK8 MIR4294 RPL13AP5 LRRC18 PGBD3 DRGX SLC18A3 C10orf71 MIR4505 ADAM20P1 CDKN2C GBP2 GBP1 GBP5
MEOX2 DACH2 TMEM273 FAM170B VSTM4 SLC44A3 LYPD1 GC HFM1 HSF4 MATCAP1 NOL3 FBXL8 EXOC3L1 FBXL9P TMEM208 ELMO3 E2F4 MIR328 EDC4 NRN1L COQ9 POLR2C CCDC102A DOK4
ADGRG1 ADGRG5 CCL17 CIAPIN1 ZNF644 FHOD1 SLC9A5 PLEKHG4 TPPP3 DCAF4 KCNA10 FOXK1 MED6 LYPD6 LOC145474 SMG1P7 BRDT VCAM1 CCDC198 NAA30 AP5M1 ROR1 EXOSC6 LOC100506083 DDX19A
SNORD21 RPL5 SNORA66 FMNL2 ELFN1 HS2ST1 MIR4435-2HG PLPPR4 NEUROG2 ARL4A PAPSS1 SPMIP4 ST3GAL2 FCSK LOC645513 SNORD111 MRM2 PABPC1P2 NUDT1 SNORD111B COG4 C1orf185 VPS4A TMED6 NIP7
COG8 PDF NPNT NFAT5 SF3B3 ACOT2 PCNX4 TERF2 IRF2BPL MT3 MT4 BBS2 MT2A MT1L MT1M MT1E MT1A MT1DP MT1JP MT1F MT1B MIR302D MIR302A MIR302B MIR302C
MT1X MT1H MT1G MIR367 MT1IP SLC12A3 HERPUD1 AMBN LARP7 GBP6 CIPC TMED5 KYAT3 CCNA2 EXOSC9 CCDC18 SLC71A1 MIR137HG MAP3K9 C16orf78 CBLN1 KTN1 KTN1-AS1 DNAI3 DPYD-AS1
RPL13AP3 MIR4308 SLC12A4 DPEP3 CTRL AIMP1 PSMB10 LCAT RBM25 IRX6 SPMAP2L GDF10 VRTN SYNDIG1L WDFY3 LOC440600 SLC16A4 EDAR ABCD4 SIX4 VSX2 TERB1 DYNC1LI2 NAE1 CA7
TRMT5 KCTD19 LRRC36 PSMA3-AS1 CIAO2B CDC50B CES4A ERH NDST4 PDP2 CDH16 SLC39A9 RRAD PRDM8 ICA1 PLEKHD1 KATNB1 EXD2 USB1 ZNF319 MMP15 CFAP263 CPNE2 CSNK2A2 CFAP20
TGFB3 ADGRG3 ANXA3 SEC24B LOC100506746 C4orf36 ERCC6 SLC10A6 SUSD6 LOC100289511 SRSF5 SLC10A1 ADAM21 CCDC177 COQ6 FAM161B ENKD1 C16orf86 THAP11 EPHA5 NUTF2 PSMG3 TFAMP1 MAFK TMEM184A
INTS1 PSMG3-AS1 GBP4 FAM170B-AS1 TMEM260 ZRANB3 LOC728040 CXCL1 HSD11B2 UNCX AGRP PF4 CXCL5 CXCL6 PPBP APOOP5 ALB AFP CXCL8 ZDHHC1 PPM1A MTSS1 TRADD B3GNT9 CX3CL1
LOC100505718 SYNPO2 ZFYVE1 CIMAP3 MIR553 LRRC39 GPR88 LINC01349 VTI1B ARG2 RDH11 PIGH SEPTIN9 SNORD56B CXCL3 PPBPP2 RNPC3 SEL1L CEPT1 DRAM2 LRIF1 CD53 EXOC5 DCK MUC7
AARS1 LRRC72 MIR4655 EXTL2 SCIN LOC441025 TRMT13 DIPK1A TTC8 SNX8 TSHB TSPAN2 KCNJ3 CYB5B OTX2 AMFR NUDT21 OGFOD1 UTP3 JCHAIN ENAM ZGRF1 MTF2 LOC729987 ACTG1P4
MIR3935 CDH5 LINC00920 GNAO1-AS1 DHCR24 BEAN1 LOC283856 GNAO1 AMY2B ESRP2 NFATC3 PLPPR5 COQ2 HPSE ENOPH1 HNRNPDL TMEM150C ATG14 LINC00575 DPEP2 PSKH1 SAMD4A GIMD1 PLA2G15 GCH1
BMP3 ZEB2-AS1 RASGEF1B GDF2 EVI5 KCNC4 SLC38A6 LINC00989 CHI3L2 PHAF1 DDAH1 CES3 ERG28 IGFBP7 CBFB SAMD12 PCAT4 DRC7 FGF5 SLIRP SLIRP-OT1 MAD2L1 ALKBH1 SPTLC2 SNW1
IFT43 MAB21L3 TBC1D16 ZNF890P QTGAL WDFY4 NLRC5 DPH5 LRRC74A IL21 CETN4P BBS12 VASH1 ADAM21P1 COX16 SYNJ2BP RIPOR1 ACD PARD6A GFOD2 HENMT1 CENPT LRRC8D MICALL2 IL2
PF4V1 COX18 ZFAND2A ARMH4 ATP6V0D1 SPATA7 RTCA DBT SOWAHB JAZF1 CNOT1 MIR140 CYP2W1 EPGN SNX13 MIR339 NOXRED1 KRTAP2-4 MIR1260A NGB CETP TTC9 BBS7 CXCL2 AREG
PCNX1 DENND2D IL34 OPRPN FLVCR2 GRSF1 GNAT2 MIR197 CACNB4 MIR1972-2 MIR1972-1 IQCE DNAJC6 FRRS1 ZNF609 ZDHHC22 GPSM2 ZNF815P INTS12 LEF1 EEIG2 CLCA4 CHTF8 HAS3 SNTB2
SLC30A7 NUP93 GLI2 CMTM2 CMTM3 TK2 CKLF CMTM1 CMTM4 CKLF-CMTM1 PALMD SGPP1 WDR89 PLAC8 TNIP3 MIR575 SLC7A6 DDX28 ZEB2 FAR2P1 PRKG2 LINC01148 MNAT1 ART3 PAPLN
FLRT2 LINC03033 CELSR2 PSRC1 SARS1 MYBPHL LINC01094 HELQ MRPS18C GPAT3 ABRAXAS1 DNAJA1P5 ANTXR2 PRDM5 STBD1 NUP54 PDE5A GPR61 SYPL2 CYB561D1 ATXN7L2 FGGY GNAI3 SCARB2 PSMA5
ATP1A1 ATP1A1-AS1 COL25A1 NHLH2 SLC22A15 MCUB ESRRB ANGEL1 S1PR1 SCARNA2 TMEM167B PRPF38B CARMIL2 SYNJ2BP-COX16 RANBP10 TAF13 TSNAXIP1 BLTP1 SNX7 SLC4A4 AFM PATJ AMPD2 CCNG2 COX19
WDR77 OVGP1 C1orf162 ATP5PB RAP1A INKA2-AS1 DDX20 LINC01160 SPATA42 MRPL1 CDC14A COL28A1 RDH12 GSTZ1 POMT2 TMED8 SAMD15 VIPAS39 AHSA1 BTC EREG TSPAN13 MTSS2 NRAS CSDE1
SIKE1 CIMAP2 EGF STEAP1B ACVR2A ISM2 PELI2 ALPK1 ODAPH RCHY1 THAP6 CARD11 UTP4 DIO2 CXXC4 HYCC2 HISLA IRX3 IRX5 CRNDE COPS4 SEC31A FLJ44511 PDGFA THAP9-AS1
THAP9 SPAG17 SMPD3 SLC7A6OS CDH8 DUS2 ORC4 ZNF488 VPS13B SPMIP8 EIF2S1 PLEK2 ZFP36L1 MIR320B1 SORT1 DCAF5 CNGB1 AMIGO1 CD2 CD58 MIR4450 VANGL1 LOC442497 FOXL3-OT1 LILRB3
CFAP276 CISD2 FNDC7 ELAPOR1 CTCF PAG1 LINC00221 ADAD1 MIR942 TTF2 TRIM45 GRHL2 MAN1A2 RASSF6 VAV3-AS1 CCNI SEPTIN11 INKA2 DNAH11 CNOT6L VRK1 PTGER3 CLEC18A PARM1 GPR146
FOXN3-AS2 PRMT6 BCAS2 TRIM33 CREB5 SYCP1 DENND2C AMPD1 LILRA6 BATF PLLP CES2 RPL34-DT VAC14-AS1 CRPPA-AS1 TEX21P GSTCD SASS6 ZFYVE26 GPR65 PPP2R5E PHF14 GDAP2 WDR3 PRKAR1B
DNAAF5 DKK2 TEX41 ZFP1 ZNRF1 LDHD MOB1B MLKL TANGO6 HIF1A-AS2 CNBD1 C4orf33 SRP72 KIT ATP6V1D BDH2 GALNT16 CASQ2 LINC00226 TNNI3K AFF1 LOC643802 SLC8A3 MARVELD3 ZNF821
IST1 ATXN1L LTBP2 SNORA70D PHLPP2 CYLD CFAP418-AS1 VTCN1 SNORD71 NPFFR2 MIR548W TAT NGF KCND3 AMTN CTSLP2 BZW2 MZT2B AKTIP CHURC1 AKAP5 ZBTB25 GPX2 RAB15 MIR4706
FNTB LOC100506321 CHURC1-FNTB GET4 KCNH8 ZBTB1 HSPA2 SUN1 PPP1R36 ADAP1 RALYL CENPE ZFP90 SERTAD4BP LOC441666 PSMD7 STON2 AGL SNORA79 MTHFD1 PRMT2 LOC100506172 RHOJ TBCK NPHP1
RTN1 CDH11 GABARAPL2 NDNF METRNL CHST5 RFWD3 SCFD2 FA2H MAX HCCAT5 CES1P2 LINC00842 FAM47E-STBD1 FPGT-TNNI3K RPGRIP1L AK5 SLC9B1 SLC9B2 SNX20 NOD2 SALL1 MIR4719 CHST4 ZNF19
ZNF23 AP1G1 NSD1 ZNF33B BMS1 SLC1A7 RUFY3 WWP2 TAFA3 RHOC MOV10 PPM1J CAPZA1 AKR7A2P1 SLC16A1 CMTR2 CXCL13 LOC100129620 TENT5C SIPA1L1 KCNB2 IGFBP7-AS1 R3HDM1 OTX2-AS1 CES5A
MIR4708 FUT8-AS1 TET2 WHAMMP3 ARHGEF38-IT1 PDXDC2P-NPIPB14P FOXN3-AS1 UMAD1 GTF2A1 FAM20C PGBP TERF2IP KARS1 BRD7 ADCY7 PRMT7 ADAT1 LOC643441 QTMAN ANKRD17 HEATR3 CNEP1R1 LINC00673 GLG1 ETV1
LINC00919 TOX3 OLFM3 VAC14 BCL2L15 PTPN22 AP4B1-AS1 PTGFRN MIR5100 STXBP3 SMOC1 LINC00839 COL24A1 CDH3 ZNF37BP GPHB5 SHROOM3 MON1B MIR4256 COL11A1 MTHFD2L PHTF1 CTTNBP2NL CCDC196 GPER1
EIF3B PLEKHG3 SYT16 SNAPC1 TSHR TMEM170A CD101 HNRNPD NCOA4 WDR59 CTRB1 CTRB2 LIN54 ZNF239 ZNF32-AS3 ZNF32-AS2 ZNF32-AS1 ZNF485 ZNF32 ZNF487 SLC35F4 LINC02911 CASC16 FAM47E DCLRE1B
AP4B1 RSBN1 CSGALNACT2 LOC100130539 DHODH TUBGCP5 CDH1 WNT2B ST7L ESR2 PLEKHH1 NXN SMR3B TMEM63C GARIN2 SPTB CYP4F30P FXYD4 NUDT7 JMY SYNE2 CXCL12 HIPK1 KIFC3
